# protein phosphatase type 2A complex (GO:0000159)

Organism: Homo sapiens
Source: miEAA, GO Annotations indirect mature

microRNAs (468):
hsa-let-7a-5p, hsa-let-7b-5p, hsa-let-7c-5p, hsa-let-7d-5p, hsa-let-7e-5p, hsa-let-7f-5p, hsa-let-7g-5p, hsa-let-7i-5p, hsa-miR-1-3p, hsa-miR-101-3p, hsa-miR-101-5p, hsa-miR-103a-3p, hsa-miR-106a-5p, hsa-miR-107, hsa-miR-1178-3p, hsa-miR-1184, hsa-miR-1185-5p, hsa-miR-1199-5p, hsa-miR-1205, hsa-miR-1231, hsa-miR-1236-5p, hsa-miR-124-3p, hsa-miR-1247-3p, hsa-miR-1249-5p, hsa-miR-1250-3p,
hsa-miR-1253, hsa-miR-125a-5p, hsa-miR-125b-5p, hsa-miR-1262, hsa-miR-1265, hsa-miR-1273h-5p, hsa-miR-1275, hsa-miR-1277-5p, hsa-miR-1279, hsa-miR-1297, hsa-miR-1304-3p, hsa-miR-130b-5p, hsa-miR-1321, hsa-miR-133b, hsa-miR-134-3p, hsa-miR-1343-5p, hsa-miR-135b-5p, hsa-miR-142-3p, hsa-miR-143-3p, hsa-miR-144-3p, hsa-miR-1468-3p, hsa-miR-1470, hsa-miR-147a, hsa-miR-148b-3p, hsa-miR-149-3p,
hsa-miR-150-5p, hsa-miR-153-5p, hsa-miR-154-5p, hsa-miR-155-5p, hsa-miR-15a-5p, hsa-miR-15b-5p, hsa-miR-16-5p, hsa-miR-17-3p, hsa-miR-17-5p, hsa-miR-181a-5p, hsa-miR-181b-5p, hsa-miR-181c-5p, hsa-miR-181d-5p, hsa-miR-1825, hsa-miR-183-5p, hsa-miR-184, hsa-miR-185-3p, hsa-miR-185-5p, hsa-miR-186-3p, hsa-miR-187-5p, hsa-miR-188-5p, hsa-miR-1909-3p, hsa-miR-190a-3p, hsa-miR-1911-3p, hsa-miR-1914-5p,
hsa-miR-1915-3p, hsa-miR-192-5p, hsa-miR-193a-3p, hsa-miR-193b-3p, hsa-miR-195-5p, hsa-miR-197-3p, hsa-miR-19a-3p, hsa-miR-19b-3p, hsa-miR-206, hsa-miR-208a-5p, hsa-miR-208b-5p, hsa-miR-20a-5p, hsa-miR-215-5p, hsa-miR-216a-5p, hsa-miR-216b-5p, hsa-miR-218-2-3p, hsa-miR-218-5p, hsa-miR-221-3p, hsa-miR-222-3p, hsa-miR-224-3p, hsa-miR-2355-5p, hsa-miR-23a-3p, hsa-miR-24-3p, hsa-miR-26a-5p, hsa-miR-26b-5p,
hsa-miR-29c-5p, hsa-miR-302b-5p, hsa-miR-302d-5p, hsa-miR-30a-5p, hsa-miR-30b-3p, hsa-miR-30b-5p, hsa-miR-30c-1-3p, hsa-miR-30c-2-3p, hsa-miR-30c-5p, hsa-miR-30d-5p, hsa-miR-30e-3p, hsa-miR-30e-5p, hsa-miR-31-3p, hsa-miR-31-5p, hsa-miR-3117-3p, hsa-miR-3120-5p, hsa-miR-3133, hsa-miR-3134, hsa-miR-3135b, hsa-miR-3138, hsa-miR-3150a-3p, hsa-miR-3152-3p, hsa-miR-3158-5p, hsa-miR-3163, hsa-miR-3169,
hsa-miR-3175, hsa-miR-3176, hsa-miR-3179, hsa-miR-3190-3p, hsa-miR-3190-5p, hsa-miR-3192-5p, hsa-miR-3202, hsa-miR-326, hsa-miR-335-3p, hsa-miR-335-5p, hsa-miR-33a-3p, hsa-miR-340-3p, hsa-miR-345-3p, hsa-miR-346, hsa-miR-3605-5p, hsa-miR-3611, hsa-miR-363-5p, hsa-miR-3646, hsa-miR-3652, hsa-miR-3654, hsa-miR-365a-3p, hsa-miR-3664-3p, hsa-miR-3664-5p, hsa-miR-3675-5p, hsa-miR-3677-5p,
hsa-miR-3679-5p, hsa-miR-3689a-3p, hsa-miR-3689b-3p, hsa-miR-3689c, hsa-miR-3689d, hsa-miR-371b-3p, hsa-miR-379-3p, hsa-miR-380-3p, hsa-miR-3910, hsa-miR-3911, hsa-miR-3922-3p, hsa-miR-3941, hsa-miR-3973, hsa-miR-3977, hsa-miR-409-3p, hsa-miR-410-3p, hsa-miR-411-3p, hsa-miR-421, hsa-miR-423-3p, hsa-miR-424-5p, hsa-miR-425-5p, hsa-miR-4262, hsa-miR-4263, hsa-miR-4272, hsa-miR-4274,
hsa-miR-4278, hsa-miR-4283, hsa-miR-4288, hsa-miR-4300, hsa-miR-4305, hsa-miR-4306, hsa-miR-4307, hsa-miR-4319, hsa-miR-4425, hsa-miR-4430, hsa-miR-4434, hsa-miR-4438, hsa-miR-4446-3p, hsa-miR-4452, hsa-miR-4458, hsa-miR-4463, hsa-miR-4465, hsa-miR-4476, hsa-miR-4489, hsa-miR-4492, hsa-miR-4494, hsa-miR-4495, hsa-miR-4498, hsa-miR-4500, hsa-miR-4505,
hsa-miR-4510, hsa-miR-4516, hsa-miR-4517, hsa-miR-4520-3p, hsa-miR-4524a-3p, hsa-miR-4524a-5p, hsa-miR-4524b-5p, hsa-miR-4525, hsa-miR-4533, hsa-miR-4534, hsa-miR-455-3p, hsa-miR-4639-3p, hsa-miR-4644, hsa-miR-4656, hsa-miR-466, hsa-miR-4661-3p, hsa-miR-4662a-3p, hsa-miR-4665-5p, hsa-miR-4670-3p, hsa-miR-4672, hsa-miR-4675, hsa-miR-4680-5p, hsa-miR-4693-3p, hsa-miR-4694-3p, hsa-miR-4695-5p,
hsa-miR-4701-3p, hsa-miR-4708-5p, hsa-miR-4711-3p, hsa-miR-4712-3p, hsa-miR-4716-3p, hsa-miR-4719, hsa-miR-4723-5p, hsa-miR-4726-3p, hsa-miR-4728-5p, hsa-miR-4731-3p, hsa-miR-4732-3p, hsa-miR-4735-5p, hsa-miR-4739, hsa-miR-4741, hsa-miR-4753-3p, hsa-miR-4756-3p, hsa-miR-4756-5p, hsa-miR-4759, hsa-miR-4766-3p, hsa-miR-4768-3p, hsa-miR-4770, hsa-miR-4775, hsa-miR-4777-5p, hsa-miR-4779, hsa-miR-4796-3p,
hsa-miR-4801, hsa-miR-4804-5p, hsa-miR-484, hsa-miR-497-5p, hsa-miR-498-5p, hsa-miR-5001-3p, hsa-miR-5001-5p, hsa-miR-5007-3p, hsa-miR-501-5p, hsa-miR-5010-3p, hsa-miR-5010-5p, hsa-miR-5011-5p, hsa-miR-503-5p, hsa-miR-505-5p, hsa-miR-510-3p, hsa-miR-510-5p, hsa-miR-513c-5p, hsa-miR-514b-5p, hsa-miR-5186, hsa-miR-518d-5p, hsa-miR-518e-5p, hsa-miR-518f-5p, hsa-miR-5190, hsa-miR-5192, hsa-miR-5193,
hsa-miR-5197-3p, hsa-miR-519a-5p, hsa-miR-519b-5p, hsa-miR-519c-5p, hsa-miR-520a-5p, hsa-miR-520c-5p, hsa-miR-520g-3p, hsa-miR-520h, hsa-miR-522-3p, hsa-miR-522-5p, hsa-miR-523-5p, hsa-miR-525-5p, hsa-miR-526a-5p, hsa-miR-532-5p, hsa-miR-545-3p, hsa-miR-548aa, hsa-miR-548ae-3p, hsa-miR-548ah-3p, hsa-miR-548aj-3p, hsa-miR-548aj-5p, hsa-miR-548am-3p, hsa-miR-548ao-3p, hsa-miR-548ap-3p, hsa-miR-548aq-3p, hsa-miR-548as-3p,
hsa-miR-548av-3p, hsa-miR-548aw, hsa-miR-548az-5p, hsa-miR-548b-3p, hsa-miR-548c-3p, hsa-miR-548f-5p, hsa-miR-548g-3p, hsa-miR-548g-5p, hsa-miR-548j-3p, hsa-miR-548l, hsa-miR-548p, hsa-miR-548t-3p, hsa-miR-548t-5p, hsa-miR-548u, hsa-miR-548v, hsa-miR-548x-3p, hsa-miR-548x-5p, hsa-miR-549a-3p, hsa-miR-551b-5p, hsa-miR-553, hsa-miR-555, hsa-miR-556-5p, hsa-miR-5579-3p, hsa-miR-5581-3p, hsa-miR-5583-3p,
hsa-miR-5584-5p, hsa-miR-5586-5p, hsa-miR-5591-5p, hsa-miR-5696, hsa-miR-5698, hsa-miR-5702, hsa-miR-5703, hsa-miR-574-5p, hsa-miR-576-3p, hsa-miR-576-5p, hsa-miR-5787, hsa-miR-579-3p, hsa-miR-582-5p, hsa-miR-583, hsa-miR-584-5p, hsa-miR-587, hsa-miR-590-3p, hsa-miR-605-3p, hsa-miR-6077, hsa-miR-6079, hsa-miR-6081, hsa-miR-6085, hsa-miR-6088, hsa-miR-6090, hsa-miR-6127,
hsa-miR-6129, hsa-miR-613, hsa-miR-6130, hsa-miR-6132, hsa-miR-6133, hsa-miR-6134, hsa-miR-615-3p, hsa-miR-619-3p, hsa-miR-625-5p, hsa-miR-626, hsa-miR-630, hsa-miR-632, hsa-miR-644a, hsa-miR-646, hsa-miR-6504-3p, hsa-miR-6505-5p, hsa-miR-6510-5p, hsa-miR-6513-3p, hsa-miR-6515-5p, hsa-miR-664b-3p, hsa-miR-665, hsa-miR-670-5p, hsa-miR-671-5p, hsa-miR-6722-3p, hsa-miR-6726-5p,
hsa-miR-6728-3p, hsa-miR-6729-3p, hsa-miR-6731-5p, hsa-miR-6732-5p, hsa-miR-6736-5p, hsa-miR-6745, hsa-miR-6749-3p, hsa-miR-6750-5p, hsa-miR-6751-3p, hsa-miR-6752-3p, hsa-miR-6758-5p, hsa-miR-6760-5p, hsa-miR-6763-5p, hsa-miR-6764-5p, hsa-miR-6778-3p, hsa-miR-6779-5p, hsa-miR-6780a-5p, hsa-miR-6785-5p, hsa-miR-6788-5p, hsa-miR-6791-3p, hsa-miR-6794-3p, hsa-miR-6794-5p, hsa-miR-6797-5p, hsa-miR-6799-5p, hsa-miR-6804-5p,
hsa-miR-6805-5p, hsa-miR-6807-5p, hsa-miR-6809-5p, hsa-miR-6813-5p, hsa-miR-6814-5p, hsa-miR-6818-5p, hsa-miR-6822-5p, hsa-miR-6825-5p, hsa-miR-6827-5p, hsa-miR-6828-5p, hsa-miR-6829-3p, hsa-miR-6833-5p, hsa-miR-6836-3p, hsa-miR-6836-5p, hsa-miR-6838-5p, hsa-miR-6840-3p, hsa-miR-6847-5p, hsa-miR-6851-5p, hsa-miR-6854-5p, hsa-miR-6856-5p, hsa-miR-6864-5p, hsa-miR-6866-3p, hsa-miR-6867-5p, hsa-miR-6869-5p, hsa-miR-6870-5p,
hsa-miR-6872-3p, hsa-miR-6873-5p, hsa-miR-6876-3p, hsa-miR-6876-5p, hsa-miR-6878-5p, hsa-miR-6880-5p, hsa-miR-6883-5p, hsa-miR-6890-3p, hsa-miR-6894-5p, hsa-miR-7-5p, hsa-miR-7106-5p, hsa-miR-7111-5p, hsa-miR-7114-5p, hsa-miR-7151-3p, hsa-miR-7161-5p, hsa-miR-744-5p, hsa-miR-7515, hsa-miR-758-5p, hsa-miR-762, hsa-miR-765, hsa-miR-766-5p, hsa-miR-7705, hsa-miR-7847-3p, hsa-miR-7851-3p, hsa-miR-7973,
hsa-miR-8068, hsa-miR-8071, hsa-miR-8081, hsa-miR-8082, hsa-miR-8083, hsa-miR-8085, hsa-miR-8087, hsa-miR-873-5p, hsa-miR-887-5p, hsa-miR-889-3p, hsa-miR-920, hsa-miR-92a-1-5p, hsa-miR-92a-3p, hsa-miR-939-5p, hsa-miR-941, hsa-miR-9500, hsa-miR-96-3p, hsa-miR-98-5p
